camptodactyly-arthropathy-coxa vara-pericarditis syndrome
Homo sapiens, Rat Genome Database disease ontology annotations

A syndrome that is characterized by congenital or early-onset camptodactyly, noninflammatory arthropathy with synovial hyperplasia and in some patients progressive coxa vara deformity, and/or noninflammatory pericardial or pleural effusion that has material basis in autosomal recessive inheritance of homozygous mutation in the proteoglycan 4 gene (PRG4) on chromosome 1q31.

Identifier: DOID:0090127
Synonyms: arthropathy camptodactyly syndrome; CACP; CACP syndrome; camptodactyly arthropathy pericarditis syndrome; CAP syndrome; congenital familial hypertrophic synovitis
Parent terms: is a autosomal recessive disease; is a neurogenic arthropathy; is a syndrome; is a synovitis; is a Congenital Hand Deformities; is a Coxa Vara
Evidence codes: EXP inferred from experiment; IAGP association of genotype and phenotype

Genes annotated directly (1):
- PRG4 (proteoglycan 4): EXP from CTD PMID:10545950; IAGP from ClinVar; IAGP from OMIM; 3 more
